GO term: citrate synthase activity
Species: Gallus gallus
Database: Gene Ontology annotations
Description: Catalysis of the reaction: acetyl-CoA + H2O + oxaloacetate = citrate + CoA.
Identifier: GO:0036440
Synonyms: citrate (Re)-synthase activity; citrate (Si)-synthase activity
Parent terms: is a acyltransferase activity, acyl groups converted into alkyl on transfer
Aspect: molecular function
Evidence codes: IBA biological aspect of ancestor; IDA direct assay; IEA electronic annotation; ISS sequence or structural similarity

Genes annotated directly (1):
- CS (citrate synthase): enables, IDA (occurs in liver; occurs in skeletal muscle tissue) PMID:20802119; IEA; IBA; ISS
